Compound: PUTRESCINE
Species: Homo sapiens
Database: Probes & Drugs

Targets (5):
- AMD1 (adenosylmethionine decarboxylase 1): inhibitor
- KCNJ2 (potassium inwardly rectifying channel subfamily J member 2): antagonist; biochemical pActivity 5.1
- KCNJ4 (potassium inwardly rectifying channel subfamily J member 4): antagonist
- NFKB1 (nuclear factor kappa B subunit 1): biochemical pActivity 4.55
- ODC1 (ornithine decarboxylase 1): inhibitor
